nucleoside phosphotransferase activity
Bos taurus, Gene Ontology annotations

Catalysis of the reaction: a nucleotide + a 2'-deoxynucleoside = a nucleoside + a 2'-deoxynucleoside 5'-monophosphate.

Identifier: GO:0050146
Parent terms: is a phosphotransferase activity, alcohol group as acceptor; is a nucleobase-containing compound kinase activity
Aspect: molecular function
Evidence codes: EXP inferred from experiment; IBA biological aspect of ancestor; IDA direct assay; IEA electronic annotation; ISS sequence or structural similarity

Genes annotated directly (1):
- NT5C2 (5'-nucleotidase, cytosolic II): enables, EXP PMID:8031149; IDA (has input adenosine 5'-monophosphate(2-); has input inosine) PMID:9371705; IDA (has input 2'-deoxyguanosine 5'-monophosphate(2-); has input inosine) PMID:9371705; IDA (has input uridine 5'-monophosphate(2-); has input inosine) PMID:9371705; 7 more
